Organism: Caenorhabditis elegans
Source: WormEnrichr library GO Biological Process GeneRIF Predicted zscore
Set type: genes predicted for the term from their co-expression with genes already linked to it

Genes (200):
mel-28 mut-7 memi-3 tat-3 ptc-1 dro-1 mrp-7 K11H3.4 clk-2 npp-12 klp-19 acs-13 mask-1 mip-2 K12D12.5 ztf-20 cyld-1 npp-9 hrde-1 tcc-1 prg-1 npp-7 cpg-1 C50E3.5 Y56A3A.16
pod-1 rga-3 ZK688.5 wrn-1 gln-5 Y57A10A.31 rod-1 memi-2 duo-1 cbd-1 cpg-2 ubxn-3 chs-1 C27F2.7 glp-1 usp-4 tbc-2 R119.1 gfat-1 acly-2 cdc-48.1 cdk-2 athp-1 wago-4 rnp-8
ZK637.6 puf-11 him-1 K09D9.12 cgh-1 parp-1 npp-6 F26G1.1 rmh-1 dna-2 F33E11.3 Y53F4B.9 ifet-1 Y65A5A.2 T23H2.3 cpb-3 F56C9.10 gld-3 gfat-2 zwl-1 C27D9.1 M106.2 egg-6 gld-4 C06A1.4
Y102A5C.5 gsox-1 tim-1 pold-1 vps-35 deps-1 egg-1 T07C4.3 maph-1.2 tbcd-1 F26F2.7 ntl-2.2 gex-3 msh-6 pup-2 sel-5 T19B4.5 lex-1 rskn-1 uba-2 efa-6 perm-1 dgtr-1 Y54G11A.1 H04D03.2
F31F6.1 rme-2 F45F2.10 F13B12.6 lotr-1 xnd-1 smc-6 zyg-9 mex-5 nefr-1 wdr-5.3 ect-2 npp-3 nos-3 T24D1.3 kin-4 mrp-4 hcp-1 nos-1 egg-4 nemp-1 Y48G1BL.5 sqv-5 let-711 taf-6.2
cye-1 Y59A8B.21 cey-2 cept-2 slmp-1 maco-1 icp-1 sumv-1 C14B1.7 M04F3.5 wee-1.3 scc-3 dgk-4 memi-1 puf-10 ima-2 uba-1 Y53C12A.11 rpn-1 pipp-4P gtbp-1 plk-3 smc-4 Y48G1C.8 rpn-2
hpo-40 kca-1 mlst-8 gld-1 cyp-31A2 par-3 C10G11.6 gla-3 egg-3 ints-1 ani-1 R10H10.7 elli-1 C01F1.6 F56C9.6 psme-4 lin-41 par-4 pole-1 oops-1 F31F6.3 dagl-2 H05L14.2 imb-3 rrf-3
cul-3 puf-5 inpp-4B wago-1 mre-11 egg-2 larp-5 K11H3.8 F54E12.2 C17H12.2 puf-3 dock-11 nmy-2 B0511.12 ife-3 Y41D4B.4 D1044.6 K05C4.4 puf-8 sep-1 mex-1 srgp-1 bath-40 lin-36 F41H10.3

Set: zymogen activation (GO:0031638)
